PLEKHG6 (Homo sapiens): relations recorded in curated interaction databases

PLEKHG6 interacts with ACLY (IntAct/BioGRID) [PMID 32203420]; ACTA2 (IntAct/BioGRID) [PMID 28514442, 33961781]; ACTB (IntAct/BioGRID) [PMID 28514442, 33961781]; AMY1A (IntAct/BioGRID) [PMID 28514442, 33961781]; AMY1B (IntAct/BioGRID) [PMID 28514442, 33961781]; AMY1C (IntAct/BioGRID) [PMID 28514442, 33961781]; ANXA1 (BioGRID) [PMID 33961781]; ARF1 (BioGRID) [PMID 32203420]; BPIFA2 (IntAct/BioGRID) [PMID 28514442, 33961781]; CARNMT1 (IntAct/BioGRID) [PMID 28514442, 33961781]; CEP55 (IntAct/BioGRID) [PMID 25416956, 31515488, 32296183]; CST1 (IntAct/BioGRID) [PMID 28514442, 33961781]; CST4 (IntAct/BioGRID) [PMID 28514442, 33961781]; CST5 (IntAct/BioGRID) [PMID 28514442]; DHCR7 (BioGRID) [PMID 32203420]; FUBP1 (IntAct/BioGRID) [PMID 32203420]; GIPC1 (IntAct/BioGRID) [PMID 32203420]; GOLGA4 (IntAct/BioGRID) [PMID 32203420]; GSN (IntAct/BioGRID) [PMID 28514442, 33961781]; HADHB (BioGRID) [PMID 32203420]; HNRNPH1 (BioGRID) [PMID 26760575]; IGHA1 (IntAct) [PMID 28514442]; IKBIP (IntAct/BioGRID) [PMID 28514442]; IMPDH2 (IntAct/BioGRID) [PMID 32203420]; JCHAIN (IntAct/BioGRID) [PMID 28514442, 33961781].
PLEKHG6 interacts with KRT81 (IntAct/BioGRID) [PMID 32203420]; LIMA1 (IntAct/BioGRID) [PMID 28514442]; MRPL14 (IntAct/BioGRID) [PMID 32203420]; NUP214 (IntAct/BioGRID) [PMID 32203420]; PCDHGA5 (IntAct/BioGRID) [PMID 28514442, 33961781]; PIGR (IntAct/BioGRID) [PMID 28514442]; PITRM1 (BioGRID) [PMID 33961781]; PLEKHG4 (IntAct/BioGRID) [PMID 32203420]; PPIA (BioGRID) [PMID 28514442]; PSMA7 (IntAct/BioGRID) [PMID 32203420]; RAC1 (BioGRID) [PMID 32203420]; RBFOX2 (IntAct/BioGRID) [PMID 32203420]; RHOA (BioGRID) [PMID 32203420]; RPN2 (IntAct/BioGRID) [PMID 32203420]; SMARCC2 (IntAct/BioGRID) [PMID 32203420]; SSB (BioGRID) [PMID 32203420]; TMOD1 (IntAct/BioGRID) [PMID 28514442]; TMOD2 (IntAct/BioGRID) [PMID 28514442]; ZG16B (IntAct/BioGRID) [PMID 28514442, 33961781].